leiomyomatosis
Homo sapiens, Rat Genome Database disease ontology annotations

A leiomyoma that is multiple and diffuse.

Identifier: DOID:5138
Synonyms: leiomyomatoses
Parent terms: is a leiomyoma
Child terms with annotated genes: Hereditary Leiomyomatosis and Renal Cell Cancer (2)
Evidence codes: IEP expression pattern

Genes annotated directly (1):
- CD44 (CD44 molecule (IN blood group)): IEP PMID:15762960

Further genes annotated to more specific terms (2):
FH PTCH1
